regulation of interferon-beta production
Mus musculus, Gene Ontology annotations

Any process that modulates the frequency, rate, or extent of interferon-beta production.

Identifier: GO:0032648
Synonyms: regulation of IFN-beta production
Parent terms: is a regulation of type I interferon production
Regulates: regulates interferon-beta production
Child terms with annotated genes: negative regulation of interferon-beta production (16); positive regulation of interferon-beta production (52)
Aspect: biological process
Evidence codes: IDA direct assay; IEA electronic annotation; IMP mutant phenotype; ISO sequence orthology; ISS sequence or structural similarity

Genes annotated directly (4):
- Traf3 (TNF receptor-associated factor 3): involved in, IMP PMID:16306937
- Rnf216 (ring finger protein 216): involved in, ISS; IEA; ISO
- Trim38 (tripartite motif-containing 38): acts upstream of or within, IDA PMID:22539786; IMP PMID:22539786
- Tirap (toll-interleukin 1 receptor (TIR) domain-containing adaptor protein): involved in, IDA PMID:14630816

Shown not to apply (1):
- Ticam2 (TIR domain containing adaptor molecule 2): acts upstream of or within, ISO PMID:12721283

Further genes annotated to more specific terms (68):
Tlr4, Traip, Morc3, Yy1, Ppm1b, Dhx9, Riok3, Hmgb1, Hsp90aa1, Crebbp, Rel, Tlr3, Tlr9, Oas1a, Tlr2, Tlr8, Polr3a, Isg15, Pbld2, Oas3, Rnf135, Pbld1, Ptpn11, Cactin, Zc3hav1,
Oas1f, Polr3f, Polr3g, Ptprs, Zbtb20, Tradd, Oas1h, Polr3d, Mavs, Atg9a, Trim56, Hmgb2, Nlrc3, Ifih1, Sirpa, Traf3ip3, Irf5, Irf3, Polr3c, Oas1e, Nlrx1, Tomm70a, Tbk1, Nmi, Irf1,
Arrdc4, Sting1, Trim65, Ptpn22, Ticam1, Oas2, Oas1c, Tlr7, Ift54, Polr3b, Oas1d, Irf7, Dhx35, Ddx3x, Pycard, Ifnar1, Rigi, Relb
